# Leukocyte Kidney CL:0000738

Organism: Mus musculus
Source: Enrichr library Tabula Muris
Set type: marker genes of a cell type
Resource: https://tabula-muris.ds.czbiohub.org/

Genes (69):
Dok3, P2ry6, Nckap1l, Cd300ld, Clec7a, Runx1, Nlrp3, Il10ra, Slamf9, Lrrc25, Pik3ap1, Hck, Camk1d, Coro2a, Slc11a1, Lcp1, Mmp12, Hpgd, C3ar1, Glipr1, Arhgap22, Pou2f2, Stk17b, Alox5ap, Aif1,
Slc15a3, Axl, Cd52, Cd72, Pirb, Ly86, Lst1, Pilra, Mmp13, Cybb, Ccl4, Il1b, Mpeg1, Basp1, C5ar1, Lilrb4a, Ccl3, Plek, Mrc1, Lilra5, Cyth4, Tyrobp, Hcls1, Tlr2, Plbd1,
Itgax, Slamf7, Fcer1g, Apobec1, Fnbp1, Rgs10, Ptprc, Pid1, Cd86, Ptchd1, Cd14, Fcgr2b, Gpr65, Arhgap30, Arrb2, Irf5, Ms4a7, Prkcb, Csf2ra
